Palbociclib
Homo sapiens, DSigDB

Evidence: ChEMBL activity

Targets (2):
- CCND1 (cyclin D1)
- CDK4 (cyclin dependent kinase 4)
